# blood vessel endothelial cell migration

Organism: Homo sapiens
Source: Gene Ontology annotations
Aspect: biological process
Evidence codes: IDA direct assay; IEA electronic annotation; IEP expression pattern; IMP mutant phenotype; TAS traceable author statement

The orderly movement of an endothelial cell into the extracellular matrix in order to form new blood vessels during angiogenesis.

Genes annotated directly (5):
- ID1 (inhibitor of DNA binding 1): involved in, TAS PMID:14522471
- SOX18 (SRY-box transcription factor 18): involved in, IEP PMID:16882943
- CDH5 (cadherin 5): involved in, IMP (occurs in endothelial cell of umbilical vein) PMID:31934175; IEA
- EMP2 (epithelial membrane protein 2): involved in, IDA PMID:23439602
- MYH9 (myosin heavy chain 9): involved in, IMP PMID:16403913

Further genes annotated to more specific terms (23):
- ADTRP (androgen dependent TFPI regulating protein)
- AKT1 (AKT serine/threonine kinase 1)
- CLEC14A (C-type lectin domain containing 14A)
- CRIPTO (cripto, EGF-CFC family member)
- CTNND1 (catenin delta 1)
- EFNB2 (ephrin B2)
- EGR3 (early growth response 3)
- EHD4 (EH domain containing 4)
- EPHB4 (EPH receptor B4)
- FGF2 (fibroblast growth factor 2)
- GPLD1 (glycosylphosphatidylinositol specific phospholipase D1)
- GREM1 (gremlin 1, DAN family BMP antagonist)
- MIA3 (MIA SH3 domain ER export factor 3)
- MICALL1 (MICAL like 1)
- MMRN2 (multimerin 2)
- NR4A1 (nuclear receptor subfamily 4 group A member 1)
- NRP1 (neuropilin 1)
- PACSIN2 (protein kinase C and casein kinase substrate in neurons 2)
- PIK3R3 (phosphoinositide-3-kinase regulatory subunit 3)
- ROBO1 (roundabout guidance receptor 1)
- SLIT2 (slit guidance ligand 2)
- SRF (serum response factor)
- VEGFA (vascular endothelial growth factor A)

Identifier: GO:0043534
Parent terms: is a endothelial cell migration
Child terms with annotated genes: cell migration involved in sprouting angiogenesis (24)
